# isopentenyl diphosphate biosynthetic process, mevalonate pathway

Organism: Xenopus laevis
Source: Gene Ontology annotations
Aspect: biological process
Evidence codes: IEA electronic annotation

The chemical reactions and pathways resulting in the formation of isopentenyl diphosphate, via the intermediate mevalonate. This pathway converts acetate, in the form of acetyl-CoA, to isopentenyl diphosphate (IPP), the fundamental unit in isoprenoid biosynthesis, through a series of mevalonate intermediates.

Genes annotated directly (3):
- mvd.L (mevalonate diphosphate decarboxylase L homeolog): acts upstream of or within, IEA
- mvk.L (mevalonate kinase L homeolog): acts upstream of or within, IEA
- pmvk.L (phosphomevalonate kinase L homeolog): acts upstream of or within, IEA

Identifier: GO:0019287
Synonyms: Ac-MVA pathway; acetate-mevalonate pathway; isopentenyl diphosphate anabolism, mevalonate pathway; isopentenyl diphosphate biosynthetic process via mevalonate; isopentenyl diphosphate formation, mevalonate pathway; isopentenyl diphosphate synthesis, mevalonate pathway
Parent terms: is a acetyl-CoA metabolic process; is a isopentenyl diphosphate biosynthetic process
